Organism: Homo sapiens
Source: Harmonizome dataset InterPro Predicted Protein Domain Annotations
Set type: protein domain
Association: protein-protein domain associations by sequence similarity to domain signatures
Measurement: association by computational motif search

Genes (22):
- CLDN1 (claudin 1)
- CLDN10 (claudin 10)
- CLDN11 (claudin 11)
- CLDN12 (claudin 12)
- CLDN14 (claudin 14)
- CLDN15 (claudin 15)
- CLDN16 (claudin 16)
- CLDN17 (claudin 17)
- CLDN18 (claudin 18)
- CLDN19 (claudin 19)
- CLDN2 (claudin 2)
- CLDN20 (claudin 20)
- CLDN22 (claudin 22)
- CLDN23 (claudin 23)
- CLDN24 (claudin 24)
- CLDN3 (claudin 3)
- CLDN4 (claudin 4)
- CLDN5 (claudin 5)
- CLDN6 (claudin 6)
- CLDN7 (claudin 7)
- CLDN8 (claudin 8)
- CLDN9 (claudin 9)

Gene list: Claudin, conserved site
Link: https://www.ebi.ac.uk/interpro/entry/IPR017974
